microRNA set: AVPI1
Species: Homo sapiens
Database: miEAA, NPInter mature

microRNAs (11):
- hsa-miR-421
- hsa-miR-4279
- hsa-miR-622
- hsa-miR-3169
- hsa-miR-873-5p
- hsa-miR-188-3p
- hsa-miR-1910-5p
- hsa-miR-132-3p
- hsa-miR-4318
- hsa-miR-212-3p
- hsa-miR-26b-3p
